Organism: Homo sapiens
Source: UniBind robust binding sites (part 3 of 4)
Method: ChIP-seq peaks with a well-placed motif match, within 1000 bases of a transcription start site; from most of the collection's experiments

Genes with a site, most supported first, continued:
AP002762.2, JHY, BSX, HSPA8, AP000926.2, MIR4493, MSANTD2, MSANTD2-AS1, ROBO3, CCDC15, CCDC15-DT, ENSG00000260209, HYLS1, CDON, RPUSD4, SIRAL1, FOXRED1, SRPRA, ST3GAL4, GSEC, ENSG00000254607, ENSG00000289093, ETS1, MIR6090, APLP2,
ZBTB44-DT, ZBTB44, JAM3, AP001999.3, SLC6A12, NINJ2, NINJ2-AS1, WNK1, ADIPOR2, ITFG2, ITFG2-AS1, ENSG00000258325, FOXM1, RHNO1, TULP3, PARP11, ENSG00000242444, ENSG00000272921, AKAP3, NDUFA9, ENSG00000255639, PLEKHG6, NCAPD2, MRPL51, LPAR5,
ING4, AC125494.1, COPS7A, AC125494.3, ENSG00000288814, PTMS, RN7SL380P, CDCA3, USP5, LRRC23, ENO2, ATN1, FOXJ2, NECAP1, ENSG00000279865, CLEC4A, A2M, CLEC2D, KLRK1-AS1, ENSG00000255790, RNU7-60P, ENSG00000256237, BCL2L14, MANSC1, ENSG00000290048,
CREBL2, GPR19, CDKN1B, AC008115.1, APOLD1, DDX47, FAM234B, DERA, LINC02955, BCAT1, ENSG00000255921, LINC02909, SSPN-AS1, AC022509.4, ITPR2, MED21, AC092747.1, BMAL2, KLHL42, MANSC4, PTHLH, CCDC91, AC022364.1, CAPRIN2, DDX11,
DDX11-AS1, SINHCAF, FLJ13224, ENSG00000252204, ALG10, ALG10B, KIF21A, ABCD2, PLEKHA8P1, ANO6, SLC38A1, RPAP3, ENSG00000257433, SENP1, PFKM, CCDC184, ENSG00000269514, KANSL2, CCNT1, WNT1, DDN, DDN-AS1, PRKAG1, KMT2D, TUBA1C,
ENSG00000258101, C1QL4, SPATS2, MCRS1, PRPF40B, RACGAP1, CERS5, AC008147.1, LIMA1, LARP4, DIP2B, ATF1, TMT1A, ENSG00000289695, SLC11A2, LETMD1, CSRNP2, DAZAP2, SLC4A8, GALNT6, SCN8A, ATG101, ENSG00000257830, IGFBP6, SOAT2,
ITGB7, SLC61A1, ESPL1, MYG1, MYG1-AS1, SP1, PRR13, ENSG00000257379, PCBP2, TARBP2, AC023509.3, SMUG1, COPZ1, TESPA1, ORMDL2, SARNP, PYM1, IKZF4, MYL6B, MYL6, MYL6B-AS1, SMARCC2, AC073896.4, NABP2, ANKRD52,
COQ10A, CS, ENSG00000257303, ENSG00000144785, CNPY2, HSD17B6, PRIM1, TAC3, LOC124902947, MARS1, DCTN2, ENSG00000287908, B4GALNT1, OS9, CDK4, TSFM, CTDSP2, GIHCG, LRIG3, LRIG3-DT, USP15, MIR6125, TBK1, AC135279.4, RASSF3,
MIR548C, MIR548Z, MSRB3, ENSG00000255866, ENSG00000256083, RNA5SP362, RAP1B, ENSG00000289173, ENSG00000257289, CPSF6, YEATS4, MIR3913-1, MIR3913-2, MYRFL, CNOT2, PRANCR, LGR5, CAPS2, BBS10, ENSG00000258048, METTL25, CCDC59, RLIG1, TMTC3, CEP290,
DUSP6, AC010201.3, ENSG00000139323, GALNT4, ENSG00000270344, ATP2B1, ATP2B1-AS1, AC009522.1, LINC02823, AC025164.2, LINC01619, EEA1, NACAP8, NUDT4, ENSG00000257252, MRPL42, CRADD, AMDHD1, CCDC38, AC007656.2, SLC25A3, ENSG00000257489, GOLGA2P5, GAS2L3, ANO4,
ENSG00000257514, ENSG00000258230, RPL9P24, WASHC3, IGF1, ASCL1, C12orf42, LINC02401, NT5DC3, ENSG00000257327, HSP90B1, TTC41P, MIR3652, TDG, ENSG00000288744, HCFC2, GLT8D2, NFYB, ENSG00000289557, NOPCHAP1, APPL2, AC078874.1, TCP11L2, POLR3B, RFX4,
MTERF2, PRDM4, SELPLG, SSH1, AC087893.2, USP30, LINC01486, KCTD10, UBE3B, MVK, MMAB, GIT2, HVCN1, CUX2, SH2B3, BRAP, ACAD10, MAPKAPK5, MAPKAPK5-AS1, ENSG00000292259, RPL7AP60, PTPN11, OAS3, DTX1, RASAL1,
DDX54, RITA1, TPCN1, RBM19, TBX3, MED13L, FBXW8, FBXO21, WSB2, PEBP1, CIT, GCN1, TRIAP1, GATC, POP5, CABP1, AC069234.1, C12orf43, OASL2P, P2RX7, CAMKK2, RNF34, KDM2B, ENSG00000256742, ORAI1,
TMEM120B, AC084018.2, SETD1B, LINC01089, PSMD9, ENSG00000256950, AC069503.4, CFAP251, BCL7A, LINC02985, RSRC2, KNTC1, HIP1R, ENSG00000280138, OGFOD2, ABCB9, ENSG00000256028, ENSG00000280381, PITPNM2, ENSG00000280120, MPHOSPH9, MTRFR, SBNO1, SBNO1-AS1, MIR8072,
KMT5A, COPS5P2, SNRNP35, ENSG00000278861, ATP6V0A2, ENSG00000286092, ZNF664, ENSG00000274874, ENSG00000178882, LOC105370047, ENSG00000280097, UBC, MIR5188, BRI3BP, AACS, ENSG00000256128, LINC02372, LOC105370061, SLC15A4, GLT1D1, RIMBP2, ENSG00000222438, RAN, ENSG00000279455, NOC4L,
DDX51, ENSG00000280150, PGAM5, ENSG00000278949, ZNF605, LOC124903064, PSPC1, ZMYM5, AL355001.2, ENSG00000289235, CRYL1, EEF1AKMT1, SAP18, LOC124900339, SKA3, MRPL57, ENSG00000234685, ENSG00000262619, LINC00327, MIPEP, PCOTH, PARP4, LSP1P1, ENSG00000276958, LINC01053,
RNF6, AL138966.2, GTF3A, ENSG00000261485, ENSG00000122043, ENSG00000232117, AL353648.1, HSPH1, FRY, AL138708.1, BRCA2, ZAR1L, ENSG00000288767, RFXAP, PROSER1, NHLRC3, MRPS31, ELF1, ENSG00000229473, MTRF1, EPSTI1, DNAJC15, ENSG00000226519, SMIM2-AS1, ENSG00000230731,
TSC22D1, ENSG00000225727, SLC25A30, ENSG00000251015, ZC3H13, CPB2-AS1, LCP1, ESD, SUCLA2-AS1, MED4, RB1, RB1-DT, AL157813.1, ENSG00000287599, ENSG00000289900, ARL11, TRIM13, MIR3613, RNASEH2B, WDFY2, TMEM272, ENSG00000285444, CKAP2, CKAP2-DT, ENSG00000250299,
ENSG00000273784, SUGT1, SUGT1-DT, DIAPH3, TDRD3, BORA, MZT1, DIS3, PIBF1, LMO7, CLN5, ENSG00000283208, FBXL3, MYCBP2-AS1, MYCBP2, LOC127898562, RBM26, RBM26-AS1, SPRY2, ENSG00000289878, GPR180, MBNL2, UBAC2, UBAC2-AS1, RN7SKP9,
ENSG00000218502, GPR183, MIR623, CLYBL-AS2, FGF14-IT1, FGF14-AS2, TEX30, BIVM, EFNB2, ARGLU1, ENSG00000272274, IRS2, ARHGEF7-AS2, AL139384.2, LAMP1, ADPRHL1, DCUN1D2, SLC9D1, TFDP1, UPF3A, TTC5, AL356019.1, OSGEP, APEX1, ENSG00000259060,
EDDM3B, METTL17, SUPT16H, LOC107984643, SALL2, TRAV14DV4, TRAV22, TRAV31, TRDD3, TRAJ61, TRAJ59, TRAJ60, TRAJ52, TRAJ51, TRAJ50, TRAJ49, TRAJ48, TRAJ47, TRAJ43, TRAJ42, TRAJ41, TRAJ35, TRAJ34, TRAJ33, TRAJ32,
TRAJ31, TRAJ28, TRAJ21, TRAJ20, TRAJ16, DAD1, MRPL52, LRP10, RBM23, ENSG00000237054, PRMT5-DT, AJUBA, ENSG00000258457, ENSG00000259132, PSMB5, C14orf119, HOMEZ, EFS, DHRS4, DHRS4-AS1, DHRS4L2, AL136419.3, PCK2, IRF9, TM9SF1,
ENSG00000288820, CHMP4A, ENSG00000254692, TINF2, ENSG00000289979, RABGGTA, AL096870.6, AL096870.8, RIPK3, SDR39U1, ENSG00000258744, LINC01551, LINC02282, G2E3, AP4S1, HECTD1, ENSG00000258655, ARHGAP5, RNU6-8, CFL2, NFKBIA, RALGAPA1, MBIP, AL132857.1, SEC23A,
SEC23A-AS1, GEMIN2, TRAPPC6B, MIA2, MIA2-AS1, TOGARAM1, PRPF39, PRPF39-DT, MIS18BP1, POLE2, KLHDC1, ENSG00000214900, ENSG00000289531, L2HGDH, SAV1, ENSG00000289866, ENSG00000288855, LOC105370489, TMX1, GNPNAT1, GNPNAT1-DT, FERMT2, AL352979.4, AL365295.1, LOC124903317,
CNIH1, CGRRF1, ENSG00000285774, SOCS4, WDHD1, MAPK1IP1L, DLGAP5, KTN1, KTN1-AS1, PELI2, AL138995.1, ACTR10, PSMA3, JKAMP, L3HYPDH, PCNX4, PCNX4-DT, SIX6, PRKCH-AS1, HIF1A-AS3, SNAPC1, ENSG00000186369, AL390816.2, RHOJ, AL049871.1,
LOC124900352, PPP2R5E, ENSG00000261242, LOC124903437, SYNE2, MTHFD1, ENSG00000234911, ZBTB25, ZBTB1, HSPA2, HSPA2-AS1, AL355076.2, AL359232.1, TMEM229B, VTI1B, RDH11, ZFYVE26, RAD51B, ENSG00000287913, ZFP36L1, ENSG00000289626, SMOC1, COX16, ADAM21, SYNJ2BP,
SYNJ2BP-COX16, ENSG00000275630, ENSG00000258571, SIPA1L1, SIPA1L1-AS1, SNORD56B, DPF3, DCAF4, ZFYVE1, ENSG00000133961, ACOT2, PNMA1, MIR4505, LINC02274, PTGR2, ENSG00000258653, NPC2, ISCA2, EIF2B2, ACYP1, ENSG00000259687, TTLL5, ERG28, TGFB3, AC016526.2,
ANGEL1, LINC02288, CIPC, ENSG00000259164, TMEM63C, ALKBH1, SLIRP, NRXN3, ENSG00000284959, GTF2A1, GTF2A1-AS1, STON2, SEL1L, GALC, RNU6-835P, EML5, EFCAB11, ENSG00000259053, TTC7B-AS1, ENSG00000287663, DGLUCY, CCDC88C, CCDC88C-DT, PPP4R3A, TC2N,
ATXN3, GOLGA5, LYSET, MOAP1, ENSG00000259066, BTBD7, UNC79, DDX24, IFI27L1, PPP4R4, DICER1, DICER1-AS1, SYNE3, SYNE3-AS1, GLRX5, ATG2B, GSKIP, AK7, VRK1, AL158800.1, ENSG00000235785, EVL, MIR151B, SLC25A29, ENSG00000289049,
DYNC1H1, HSP90AA1, LINC02323, AL132801.1, CDC42BPB, ENSG00000288610, ENSG00000259374, ENSG00000259775, TRMT61A, ENSG00000260285, MIR4710, SIVA1, AL583722.2, ENSG00000279140, AL583810.3, CLBA1, BTBD6, PACS2, TEX22, TEDC1, ENSG00000254279, IGHV1-2, IGHV1-3, IGHVII-15-1, IGHV3-16,
IGHV1-17, IGHV1-18, IGHV1-24, IGHVIII-26-1, IGHV3-35, IGHV3-38, IGHVIII-38-1, ENSG00000253294, IGHV1-45, IGHV1-46, IGHV3-53, IGHV3-64, IGHV3-66, IGHV4-80, TUBGCP5, MKRN3, AC126407.1, NDN, UBE3A, MIR4715, LINC02352, KLF13, ARHGAP11A, ENSG00000262728, ARHGAP11A-SCG5,
SCG5-AS1, EMC7, PGBD4, NOP10, NUTM1, AQR, ZNF770, LOC105370764, LINC01852, SPRED1, FSIP1, LOC105370941, GPR176, GPR176-DT, SRP14, SRP14-DT, KNSTRN, RPUSD2, KNL1, DNAJC17, ZFYVE19, VPS18, ENSG00000251161, NDUFAF1, LOC105370791,
ZNF106, TTBK2, MAPDA, LCMT2, TUBGCP4, ZSCAN29, ELL3, SERINC4, HYPK, CTDSPL2, ENSG00000259595, B2M, PATL2, TRIM69, SORD, AC051619.8, GATM, AC025580.3, AFG2B, COXFA4L3, ENSG00000259354, BLOC1S6, ENSG00000260170, GABPB1, ENSG00000244879,
GABPB1-IT1, ENSG00000270378, SCG3, LYSMD2, TMOD3, LEO1, ENSG00000259712, GNB5, ENSG00000259577, MYO5A, ATOSA, UNC13C, CCPG1, PIERCE2, TEX9, MNS1, ZNF280D, LINC03065, POLR2M, AC084781.1, ADAM10, ENSG00000286897, MINDY2-DT, AC092079.2, VPS13C,
ENSG00000259251, ENSG00000259557, AC007950.1, USP3-AS1, PCLAF, ENSG00000259316, ZNF609, PIF1, PLEKHO2, ENSG00000249240, CLPX, CILP, RNU5A-1, DPP8, HACD3, DENND4A, DIS3L, TIPIN, SNAPC5, MIR4512, SMAD6, SMAD3, ENSG00000259347, AAGAB, IQCH,
C15orf61, IQCH-AS1, CLN6, ENSG00000260007, ANP32A, ENSG00000259286, GLCE, KIF23, KIF23-AS1, RPLP1, ENSG00000289525, AC048383.1, LINC02205, LRRC49, LARP6, THAP10, MYO9A, SENP8, BBS4, HIGD2B, ADPGK, ADPGK-AS1, LOXL1, STOML1, AC090826.2,
ENSG00000286696, SEMA7A, ARID3B, ENSG00000261606, SCAMP2, SCAMP5, COMMD4, NEIL1, ENSG00000275645, PTPN9, UBE2Q2, SCAPER, HMG20A, PEAK1, AC104758.2, TBC1D2B, HYKK, LOC646938, RASGRF1, ST20-MTHFS, ENSG00000288604, FDPSP9, MESD, TLNRD1, MEX3B,
EFL1, SAXO2, CPEB1-AS1, BTBD1, MIR4515, HDGFL3, SH3GL3, ENSG00000259404, ENSG00000259609, ENSG00000291062, UBE2Q2P1, LINC00933, ENSG00000176700, ENSG00000291159, WDR73, ENSG00000286505, PDE8A, ENSG00000291212, ABHD2, AC013565.3, FANCI, ENSG00000279708, TICRR, AP3S2, MIR3174,
ENSG00000259685, NGRN, ENSG00000275674, ZNF774, AC103739.1, BLM, CRTC3-AS1, AC124248.2, RN7SL363P, FURIN, AC106028.2, AC106028.4, ENSG00000272888, ENSG00000289200, ENSG00000288872, MCTP2, LOC105370997, IGF1R, ENSG00000259424, ADAMTS17, SPATA41, SELENOS, TARS3, MPG, FAM234A,
MRPL28, PGAP6, RPL23AP5, NME4, DECR2, RAB11FIP3, AL023881.1, CAPN15, ENSG00000277142, NHLRC4, STUB1, STUB1-DT, JMJD8, METRN, UBE2I, AC120498.9, CLCN7, CRAMP1, IFT140, MAPK8IP3-AS1, NME3, RPS2, ENSG00000255198, ENSG00000255513, SNORA78,
GFER, NHERF2, PKD1, MIR3180-5, TRAF7, SNORD60, SNHG19, ENSG00000281010, PGP, ABCA3, ABCA17P, CEMP1, MIR3178, ENSG00000260565, KCTD5, ENSG00000279901, ELOB, AC092117.1, LOC124900372, LOC124903629, AC108134.2, OR1F1, ENSG00000263212, IFT38, SLX4,
PAM16, CORO7-PAM16, CORO7, DNAJA3, UBALD1, NUDT16L1, DNAAF8, ANKS3, ZNF500, UBN1, GLYR1, NAGPA, ENSG00000260338, METTL22, ABAT, USP7, GRIN2A, ENSG00000285543, AC133065.1, DEXI, PRM3, LOC124900380, RMI2, LOC105371083, AC010654.1,
RSL1D1, ENSG00000263307, TNFRSF17, AC109597.2, MIR193BHG, NTAN1, PKD1P6, AC126763.1, MIR3180-4, AC009152.6, SMG1, ENSG00000260352, COQ7, COQ7-DT, GDE1, KNOP1, IQCK, ACSM3, REXO5, ENSG00000275908, LYRM1, DCUN1D3, LOC107984888, SMG1P3, ENSG00000291073,
METTL9, RRN3P1, PDZD9, EEF2K, POLR3E, CDR2, CDR2-DT, AC127459.1, PALB2, DCTN5, AC008870.1, PRKCB, LINC02175, KDM8, KATNIP, GTF3C1, CLN3, ENSG00000261832, ENSG00000278665, ENSG00000278725, TUFM, CD19, MAZ, AC009133.2, ENSG00000280607,
ENSG00000281348, CDIPT, CDIPTOSP, AC120114.2, TMEM219, TAOK2, HIRIP3, INO80E, PPP4C, CORO1A, ZNF764, ZNF785, AC093249.2, ENSG00000288983, PRR14, FBRS, PHKG2, ENSG00000280211, CTF1, FUS, ITGAX, AC026471.4, RUSF1, RUSF1-DT, ZNF267,
ENSG00000260746, SHCBP1, ORC6, MYLK3, GPT2, NETO2, ENSG00000260281, PHKB, ITFG1, ABCC12, LONP2, SIAH1, N4BP1, ENSG00000289119, HEATR3, ENSG00000259843, TENT4B, LOC124900375, ENSG00000260031, SNX20, NOD2, CYLD, CYLD-AS1, MIR3181, LINC02168,
SALL1, LOC105371256, LOC102723323, ENSG00000288801, ENSG00000245694, GNAO1, GNAO1-DT, AMFR, BBS2, AC026461.3, AC012181.1, AC012181.2, CFAP69P1, CX3CL1, POLR2C, DOK4, CCDC102A, ADGRG1, KATNB1, LOC388282, USB1, ZNF319, MMP15, CFAP263, PRSS54,
GINS3, AC009118.2, ENSG00000260186, SLC38A7, TK2, CKLF, CKLF-CMTM1, CMTM3, NAE1, CBFB, MATCAP1, FHOD1, ATP6V0D1, ATP6V0D1-DT, ACD, PARD6A, THAP11, PSKH1, SLC12A4, LOC124900379, AC020978.4, SLC7A6OS, PRMT7, ENSG00000279693, ZFP90,
RNA5SP429, TANGO6, SNTB2, TERF2, EXOSC6, ST3GAL2, VAC14, CMTR2, LOC102723786, PHLPP2, ZNF821, AC009127.1, IST1, DHODH, ENSG00000260664, ZFHX3-AS1, LINC01572, RFWD3, TMPOP2, AC099508.1, AC009054.2, CFDP1, AC009163.7, ADAT1, MAF,
LINC01227, CMC2, CENPN, ENSG00000286221, C16orf46, ENSG00000245059, GAN, ENSG00000289067, AC099524.1, ENSG00000289733, ENSG00000197943, MPHOSPH6, ENSG00000261029, HSBP1, CDH13-AS2, ENSG00000288849, AC040169.4, MBTPS1, ENSG00000260018, ENSG00000261471, COTL1, ZDHHC7, KIAA0513, ENSG00000289551, AC092275.1,
GINS2, CLMB, ENSG00000268804, AC135012.1, C16orf95, C16orf95-DT, KLHDC4, BANP, CDT1, CBFA2T3, AC135782.3, CDH15, ANKRD11-AS2, AC092120.1, ENSG00000287351, ENSG00000197912, CHMP1A, SPATA33, SPATA2L, VPS9D1-AS1, VPS9D1, FANCA, CENPBD1P, AFG3L1P, GEMIN4,
DBIL5P, YWHAE, MYO1C, PITPNA-AS1, SLC43A2, RILP, WDR81, OVCA2, AC090617.10, HIC1, ENSG00000262810, LOC101927839, ENSG00000280242, MNT, CCDC92B, ASPA, AC027796.1, CTNS, SHPK, ENSG00000262304, ANKFY1, RNF167, SLC25A11, PFN1, CAMTA2,
AC004771.3, ZNF232, ZNF232-AS1, SCIMP, RABEP1, C1QBP, NLRP1, TXNDC17, KIAA0753, LOC122526780, SLC16A13, ENSG00000279812, DVL2, PHF23, GPS2, AC113189.1, ATP1B2, CNTROB, TRAPPC1, ALOXE3, VAMP2, BORCS6, RPL26, ENSG00000263809, ENSG00000288750,
MYH10, PIK3R6, SCO1, ADPRM, ZNF18, ENSG00000289910, MAP2K4, RPL21P122, ELAC2, COX10, COX10-DT, ZNF286A, ENSG00000255104, TTC19, ZSWIM7, PIGL, TRPV2, AC093484.2, MPRIP, AC104024.4, FLCN, ENSG00000264187, COPS3, NT5M, ENSG00000274836,
RAI1, MIR6777, AC087164.1, SHMT1, TVP23B, PRPSAP2, AC107982.2, MFAP4, ALDH3A2, USP22, TMEM11, TMEM11-DT, MAP2K3, LOC124903956, KSR1, LGALS9, SARM1, SPAG5, ENSG00000227543, BLTP2, SUPT6H, SDF2, PROCA1, SNORD4B, TLCD1,
TRAF4, AC010761.2, AC024267.3, DHRS13, AC023389.1, NSRP1, AC104984.2, hsa-mir-423, MIR423, MIR3184, CPD, AC005562.1, ENSG00000248121, ENSG00000290395, ENSG00000290928, CRLF3, ATAD5, NF1, MIR4733HG, MIR4733, RN7SL45P, ENSG00000278977, UTP6, ZNF207, MIR632,
ENSG00000266718, AC079336.1, AC079336.3, AC024614.4, AC024610.2, CCL1, NLE1, SLFN5, AC022916.1, ENSG00000289211, ENSG00000267321, PIGW, MYO19, AATF, NPEPPSP1, MRPL45, SOCS7, SRCIN1, EPOP, MIR4734, AC006449.6, ENSG00000279119, PSMB3, LASP1, ENSG00000266101,
RPL19, CDK12, STARD3, MIEN1, IKZF3, ZPBP2, ORMDL3, LRRC3C, AC090844.2, PSMD3, MED24, THRA, MSL1, WIPF2, LOC105371773, ENSG00000279775, ENSG00000278954, EIF1, KLHL11, ODAD4, GHDC, ATP6V0A1, NAGLU, ENSG00000266929, COASY,
MLX, HMGB3P27, ATP5MGP7, AC100793.2, EZH1, VPS25, AARSD1, RPL27, NBR2, DHX8, ETV4, MEOX1, HDAC5, HROB, ATXN7L3, ENSG00000288877, RN7SL258P, HEXIM2-AS2, ENSG00000233483, ENSG00000267278, ENSG00000264070, ENSG00000291175, MAPT, EFCAB13, ENSG00000263293,
OSBPL7, SNX11, HOXB5, ABI3, GNGT2, PHB1, SLC35B1, AC015795.1, FAM117A, KAT7, ENSG00000204584, AC009720.1, PDK2, H1-9P, LRRC59, RSAD1, LUC7L3, AC091062.1, TOB1, TOB1-AS1, NME2, MBTD1, UTP18, HLF, MMD,
TMEM100, COIL, AKAP1, AKAP1-DT, ENSG00000279281, SRSF1, ENSG00000266086, ENSG00000279069, MIR4736, TSPOAP1-AS1, ENSG00000290039, RNU1-52P, RNVU1-34, RAD51C, TEX14, IGBP1C, PPM1E, TRIM37, LOC124904039, ENSG00000278863, CLTC, AC091271.1, VMP1, PTRH2, LOC100996660,
AC025048.7, ENSG00000213228, APPBP2, ENSG00000259349, PPM1D, BCAS3, AC005972.3, DCAF7, ENSG00000288894, TACO1, LIMD2, SMARCD2, CD79B, ERN1, ENSG00000289957, TEX2, POLG2, SMURF2, LRRC37A3, ENSG00000290457, GNA13, RGS9, CEP112, PSMD12, C17orf58,
KPNA2, AMZ2, AC005332.4, ENSG00000290793, ARSG, PRO1804, MAP2K6, CPSF4L, RPL38, DNAI2, CD300H, AC064805.1, FDXR, JPT1, SLC25A19, MIR3678, CASKIN2, TSEN54, RECQL5, SAP30BP, UNC13D, TRIM65, AC087289.2, MRPL38, FOXJ1,
RNF157-AS1, RNF157, UBALD2, PRPSAP1, LOC105274304, MXRA7, JMJD6, METTL23, AC111170.1, TNRC6C, TMC8, TMEM235, ENSG00000267676, PGS1, ENSG00000267432, SCAT1, RNU6-638P, CYTH1, USP36, CANT1, C1QTNF1, AC100791.3, CHMP6, BAIAP2, CEP131,
BAHCC1, FAAP100, HGS, ARL16, SLC25A10, PYCR1, LRRC45, CENPX, AC132872.2, AC132872.1, LINC01970, TEX19, AC132938.1, NARF, NARF-AS2, FOXK2, FN3KRP, ENSG00000263063, QTGAL, ENOSF1, NDC80, METTL4, SMCHD1, CBX3P2, AP001025.1,
DLGAP1, AP001496.1, NDUFV2, ENSG00000265257, ENSG00000288939, ANKRD12, NDUFV2-AS1, VAPA, AC006238.1, PIEZO2, AP005264.4, ENSG00000279285, PTPN2, CEP192, ENSG00000266969, AP005131.2, MIR4526, ENSG00000267150, ROCK1, ABHD3, MIB1, RMC1, LAMA3, RPL23AP77, TTC39C,
TAF4B, U3, AC074237.1, RNF138, ENSG00000265008, DTNA, MAPRE2, ZNF396, RMP24, ENSG00000278986, ENSG00000225253, PIK3C3, LINC00907, ENSG00000280365, HAUS1, PIAS2, KATNAL2, HDHD2, MIR4527HG, ENSG00000279250, ENSG00000267764, DYM-AS1, CFAP53, SKA1, HNRNPA3P16,
ELAC1, ENSG00000267699, MEX3C, SNORA37, MBD2, POLI, ENSG00000277324, C18orf54, STARD6, RAB27B, LINC01416, AC009271.1, NEDD4L, ENSG00000267396, ALPK2-AS1, ALPK2, LINC01926, VPS4B, ENSG00000264845, CD226, ENSG00000278971, ZNF407, ZNF407-AS1, ZNF236, ENSG00000266844,
MBP, NFATC1, CTDP1, CTDP1-DT, AC068473.5, SLC66A2, HSBP1L1, AC114341.2, ENSG00000282508, MADCAM1, ENSG00000267751, AC004156.1, FSTL3, PTBP1, WDR18, TMEM259, RNU6-2, ABCA7, ARHGAP45, ATP5F1D, PWWP3A, C19orf25, MBD3, UQCR11, ENSG00000267059,
TCF3, REXO1, ENSG00000267125, KLF16, ADAT3, SCAMP4, LMNB2, LINC01775, GADD45B, RN7SL121P, ZNF554, ZNF77, ENSG00000288906, NCLN, MFSD12, AC005786.2, HMG20B, MATK, ZBTB7A, MAP2K2, EBI3, MPND, SH3GL1, HDGFL2, AC011498.1,
SEMA6B, TIPE1, TICAM1, PLIN3, UHRF1, NRTN, ENSG00000289543, RANBP3, RANBP3-DT, AC011471.2, MLLT1, TNFSF9, RPL7P50, TNFSF14, ENSG00000290427, ZNF557, MBD3L3, ARHGEF18, ENSG00000267852, MCOLN1, ENSG00000268614, XAB2, PET100, ENSG00000268400, TRAPPC5,
RPL21P129, SNAPC2, ELAVL1, ENSG00000289255, RAB11B, MIR4999, RAB11B-AS1, HNRNPM, ENSG00000279827, ZNF414, ADAMTS10, ZNF558, MBD3L1, AC008734.2, ZNF699, ENSG00000283108, ZNF426, ZNF426-DT, ENSG00000266950, PIN1, PIN1-DT, COL5A3, ANGPTL6, P2RY11, EIF3G,
MIR4322, MRPL4, ICAM1, ENSG00000167807, FDX2, ICAM3, ATG4D, MIR1238, RNU7-140P, ILF3, ILF3-DT, SMARCA4, SPC24, AC011472.3, CCDC159, PRKCSH, ODAD3, ELAVL3, ZNF441, ZNF440, ZNF700, ENSG00000267179, ENSG00000214189, ENSG00000290812, ZNF563,
ZNF442, ZNF709, ENSG00000269755, AC018761.3, JUNB, AC018761.2, MAST1, MIR5695, RAD23A, GADD45GIP1, ENSG00000267417, AC007787.1, NACC1, IER2, AC011446.3, ENSG00000267598, YJU2B, RFX1, AC022098.4, MISP3, ASF1B, ADGRL1-AS1, ADGRE5, DDX39A, TECR,
MIR639, BRD4, AKAP8, AC005785.1, AKAP8L, RASAL3, CHERP, AC008764.6, AC008764.5, TMEM38A, NWD1, SIN3B, F2RL3, MYO9B, USE1, MRPL34, GTPBP3, BST2, BISPR, MVB12A, AC010319.3, NIBAN3, RPL18A, PIK3R2, ENSG00000268173,
IFI30, MPV17L2, LSM4, GDF15, LRRC25, ISYNA1, FKBP8, KXD1, UPF1, SUGP2, ARMC6, ENSG00000064489, RFXANK, ENSG00000213999, BORCS8, GMIP, ATP13A1, ZNF506, ENSG00000267581, ZNF90, ENSG00000267383, ZNF826P, ENSG00000268560, ZNF430, LOC105372321,
LINC00664, ZNF429, BNIP3P26, ZNF43, ZNF730, AC074135.1, ZNF91, ZNF726, AC092279.1, AC005394.1, GPATCH1, CEBPG, LSM14A, AC010504.1, UBA2, LOC124904695, GRAMD1A, ENSG00000269303, LOC124904701, FXYD3, FXYD5, ENSG00000289845, MIR5196, FFAR1, ENSG00000283479,
DMKN, GAPDHS, TMEM147, TMEM147-AS1, HAUS5, HAUS5-DT, RBM42, ZBTB32, IGFLR1, U2AF1L4, ENSG00000188223, PSENEN, ENSG00000267120, PROSER3, ARHGAP33, KIRREL2, NFKBID, ENSG00000280194, LRFN3, ENSG00000267786, ALKBH6, ENSG00000248101, LOC101927572, TBCB, POLR2I,
ENSG00000279504, ENSG00000266973, ZFP82, ZNF529, ZNF529-AS1, ZNF382, ZNF585B, ZNF875, ZNF540, ZNF571, ZFP30, ZNF607, ENSG00000267552, SIPA1L3, WDR87, DPF1, YIF1B, CATSPERG, PSMD8, TSLIG3C, ACTN4, SIRT2, NFKBIB, PAK4, GMFG,
SAMD4B, AC011445.2, SUPT5H, LGALS17A, DYRK1B, FBL, AKT2, ENSG00000279759, PRX, SERTAD1, AC010271.2, BLVRB, SHKBP1, SNRPA, ACTMAP, TGFB1, B9D2, AC011462.4, DMAC2, ARHGEF1, RABAC1, ATP1A3, ENSG00000285505, DEDD2, ZNF526,
ERF, ENSG00000268643, CIC, PAFAH1B3, PRR19, MEGF8, ENSG00000213904, L34079.3, ZNF576, IRGQ, SRRM5, SMG9, ZNF221, ZNF224, ZNF225-AS1, ZNF225, ZNF180, CEACAM19, ENSG00000288773, CLPTM1, CLASRP, GEMIN7, CKM, EML2-AS1, GIPR,
ENSG00000279407, FBXO46, DMWD, MYPOP, CCDC61, PPP5C, DACT3, DACT3-AS1, PRKD2, AP2S1, ARHGAP35, TMEM160, ZC3H4, SAE1, MIR3190, MIR3191, BBC3, CCDC9, AC008532.1, INAFM1, DHX34, ENSG00000288827, SELENOW, PLA2G4C, ZNF114,
ENSG00000268186, TMEM143, SYNGR4, CYTH2, LOC105372430, SPHK2, RPL18, AC022154.1, NTN5, IZUMO1, BCAT2, BAX, GYS1, RUVBL2, PPFIA3, C19orf73, SNORD33, SNORD35A, SNORD32A, SNORD34, SNORD35B, FCGRT, FUZ, PTOV1, PTOV1-AS1,
ATF5, NUP62, ENSG00000287001, MYH14, KCNC3, NR1H2, POLD1, GARIN5A, EMC10, C19orf81, KLK15, KLKP1, CTU1, SIGLECL1, ETFB, SIGLEC8, SIGLEC6, ZNF350, ZNF615, ZNF432, AC011468.5, ZNF841, PPP2R1A, ZNF836, ENSG00000267827,
AC010320.1, ZNF610, ZNF28, ZNF321P, ZNF816, ZNF816-ZNF321P, ZNF347, ZNF845, ZNF525, ZNF813, PRKCG, CACNG7, NDUFA3, OSCAR, PRPF31, TFPT, MBOAT7, TSEN34, ENSG00000224579, LAIR1, HSPBP1, BRSK1, KMT5C, AC020922.4, UBE2S,
ISOC2, ZNF579, ZNF581, ZNF787, ZSCAN5A, ZSCAN5A-AS1, ZNF264, ZNF17, ZNF416, ZIK1, ENSG00000268750, ZNF587B, ZNF417, ENSG00000269476, ZNF274, ZSCAN22, LOC105372480, ZNF837, UBE2M, ENSG00000267858, LINC01115, COLEC11, AC010907.2, ENSG00000289136, AC017053.1,
LINC01871, ENSG00000290050, ENSG00000236790, AC092617.1, ENSG00000225642, LOC105373411, ID2, KIDINS220, ITGB1BP1, CPSF3, ENSG00000243491, TAF1B, GRHL1, LOC105373422, PDIA6, SLC66A3, GREB1, MYCN, MYCNOS, GACAT3, PUM2, ATAD2B, TP53I3, PFN4, ENSG00000276087,
ENSG00000232963, DNAJC27, DNAJC27-AS1, DNMT3A, ENSG00000289567, ASXL2, CIMIP2C, AGBL5, AGBL5-AS1, CAD, GTF3C2, GTF3C2-AS2, PPM1G, MRPL33, BABAM2, RBKS, FOSL2, AC104695.3, ENSG00000227938, PPP1CB, LOC100505774, SPDYA, AC097724.1, WDR43, CLIP4,
LBH, CAPN14, EHD3, DPY30, ENSG00000288937, SLC30A6, SLC30A6-DT, LINC00486, ENSG00000119812, ENSG00000228262, STRN, HEATR5B, GPATCH11, SULT6B1, CEBPZOS, NDUFAF7, CEBPZ, PIRAT1, RMDN2, ENSG00000235848, RNU6-951P, ENSG00000271443, HNRNPLL, SRSF7, GEMIN6,
THUMPD2, LINC02898, ENSG00000289082, ENSG00000232202, THADA, PPM1B, ENSG00000273106, ENSG00000285542, PREPL, CAMKMT, SIX2, SRBD1, TTC7A, MCFD2, CALM2, ENSG00000273269, FOXN2, LOC105374593, LHCGR, ENSG00000279956, ENSG00000238165, ENSG00000224344, PSME4, ACYP2, AC008280.3,
ENSG00000289065, CIMIP6, EML6, PRORSD1P, CCDC88A, CFAP36, ENSG00000270569, VRK2, AC068193.1, FANCL, AC007250.1, BCL11A, PAPOLG, RN7SL632P, AHSA2P, USP34, USP34-DT, XPO1, LOC107985767, ENSG00000289855, LOC124906013, ENSG00000242735, OTX1, AC012368.1, AFTPH,
ENSG00000260101, LINC02579, RN7SL211P, SPRED2, LOC105369167, AC007389.5, C1D, PPP3R1-AS1, AC017083.1, PLEK, APLF, FBXO48, ARHGAP25, ANTXR1, NFU1, SMANTIS, GMCL1, MXD1, PCBP1, PCBP1-AS1, AC016700.3, TIA1, TEX261, LOC105374796, ENSG00000258881,
EMX1, EGR4, ALMS1, ENSG00000285068, BOLA3, BOLA3-DT, AC073263.2, MOGS, AC005041.5, GCFC2, AC005034.6, SUCLG1, ENSG00000289076, DNAH6, KCMF1, ENSG00000290085, TCF7L1, TGOLN2, ENSG00000290110, AC062037.3, SFTPB, GNLY, ST3GAL5, ENSG00000232504, POLR1A,
PTCD3, CHMP3, CHMP3-AS1, RNF103, RMND5A, RNF103-CHMP3, KRCC1, ENSG00000288734, IGKC, ENSG00000290104, IGKV1D-8, MAL, ZNF892, ENSG00000289370, AC012307.1, TMEM127, CIAO1, NCAPH, ANKRD36, ANKRD36B, COX5B, ACTR1B, LOC124900516, TMEM131, INPP4A,
UNC50, COA5, AC079447.1, C2orf15, TXNDC9, EIF5B, AFF3, NPAS2, LINC01870, MAP4K4, IL1R2, SLC67A2, TMEM182, POU3F3, AC018730.1, LINC01159, MRPS9, MRPS9-AS2, TGFBRAP1, TSLIG2, ENSG00000272994, NCK2, UXS1, AC108868.1, CCDC138,
ENSG00000233307, BUB1, LOC105373554, AC108463.2, ANAPC1, TMEM87B, AC093675.1, CKAP2L, ENSG00000234174, ENSG00000287165, WASH2P, RABL2A, RPL23AP7, ACTR3, AC110769.2, INSIG2, ENSG00000226856, TMEM37, RALB, RNU4ATAC, ENSG00000265451, TSN, ERCC3, AC068282.1, MYO7B,
POLR2D, Metazoa_SRP, AMMECR1L, AC012306.2, SMPD4, MZT2B, PLEKHB2, RNU6-617P, LINC03124, CDRT15P3, NCKAP5-AS1, RNA5SP104, ENSG00000234060, CCNT2, ENSG00000224043, RAB3GAP1, QTMAN, ENSG00000273537, ENSG00000277444, ORC4, MBD5, EPC2, MMADHC, MMADHC-DT, NMI,
TNFAIP6, ARL5A, STAM2, AC079790.2, AC012501.2, NR4A2, WDSUB1, MARCHF7, AC009961.1, LINC02478, RBMS1, MIR4785, TANK, ENSG00000224467, PSMD14-DT, DPP4, COBLL1, ENSG00000236107, STK39, CERS6, MIR4774, BBS5, ENSG00000251569, FASTKD1, PPIG,
ENSG00000213160, TLK1, METTL8, DCAF17, DYNC1I2, METAP1D, ENSG00000288958, AC104088.3, ENSG00000278924, ITGA6, MAP3K20, SP9, CHN1, LINC01116, LINC01117, AGPS, AGPS-DT, IFT70B, IFT70A, RBM45, OSBPL6, PRKRA, PJVK, FKBP7, ENSG00000237298,
ITPRID2, ENSG00000260742, NUP35, LOC105373780, ENSG00000227227, WDR75, ENSG00000288866, GLS, AC005540.1, STAT4, DNAH7, AC114760.2, RN7SL820P, GTF3C3, PGAP1, ANKRD44, SF3B1, MOB4, MARS2, C2orf69, LOC101927687, KCTD18, BZW1, BZW1-AS1, CLK1,
NDUFB3, HYCC2, CASP10, MTND5P25, CASP8, TMEM237, AC007279.2, ALS2, SUMO1, ICA1L, CYP20A1, ENSG00000289294, RAPH1, CD28, AC007879.2, CCNYL1, PLEKHM3, PIKFYVE, RPE, IKZF2, AC079610.1, BARD1, SNHG31, ATIC, RPL37A,
RPL37A-DT, LINC01280, IGFBP5, GPBAR1, BCS1L, ZNF142, RNF25, STK36, WNT10A, DNAJB2, AC114803.1, DNPEP, DNPEP-AS1, STK11IP, NYAP2, IRS1, AC010735.2, COL4A4, COL4A3, SLC19A3, ENSG00000229172, SP100, ENSG00000289157, CAB39, GPR55,
AC012507.3, AC017104.1, AC017104.3, NUCLEOLIN, COPS7B, PDE6D, GIGYF2, ATG16L1, HJURP, MSL3P1, LRRFIP1, UBE2F, ASB1, AC016999.1, NDUFA10, GPC1, GPR35, PPP1R7, PASK, ATG4B, DTYMK, ING5, D2HGDH, AC114730.1, RTP5,
ENSG00000233806, LINC03100, ENSG00000291147, AL034548.1, ZCCHC3, TRIB3, RBCK1, FAM110A, NSFL1C, SIRPG, ZNF343, GNRH2, ITPA, ENSG00000289494, SIGLEC1, CDC25B, CENPB, RPL21P2, SMOX, AL121890.3, CHGB, MKKS, MIR6870, AL050403.2, ENSG00000125899

Transcription factor: RBPJ (recombination signal binding protein for immunoglobulin kappa J region)
